# METHYLMALONIC ACIDEMIA

Organism: Homo sapiens
Source: Enrichr library ClinVar 2025
Set type: genes associated with a disease
Resource: https://www.ncbi.nlm.nih.gov/clinvar/

Genes (9):
ABCD4, ACSF3, HCFC1, MCEE, MMAA, MMAB, MMACHC, MMUT, MVK
